Gene set: Staphylococcal toxic shock syndrome
Species: Homo sapiens
Database: Enrichr library Rare Diseases AutoRIF Gene Lists
Set type: genes associated with a disease
Resource: https://amp.pharm.mssm.edu/geneshot/

Genes (135):
- ADAM10 (ADAM metallopeptidase domain 10)
- ADM (adrenomedullin)
- AIP (AHR interacting HSP90 co-chaperone)
- APC (APC regulator of Wnt signaling pathway)
- APCS (amyloid P component, serum)
- BAD (BCL2 associated agonist of cell death)
- BCR (BCR activator of RhoGEF and GTPase)
- BID (BH3 interacting domain death agonist)
- C2 (complement C2)
- C3 (complement C3)
- C5 (complement C5)
- CA2 (carbonic anhydrase 2)
- CALCA (calcitonin related polypeptide alpha)
- CASP3 (caspase 3)
- CASP8 (caspase 8)
- CASP9 (caspase 9)
- CAST (calpastatin)
- CCL2 (C-C motif chemokine ligand 2)
- CCL3 (C-C motif chemokine ligand 3)
- CCL4 (C-C motif chemokine ligand 4)
- CCR2 (C-C motif chemokine receptor 2)
- CCS (copper chaperone for superoxide dismutase)
- CD14 (CD14 molecule)
- CD1A (CD1a molecule)
- CD2 (CD2 molecule)
- CD28 (CD28 molecule)
- CD34 (CD34 molecule)
- CD38 (CD38 molecule)
- CD4 (CD4 molecule)
- CD40 (CD40 molecule)
- CD44 (CD44 molecule (IN blood group))
- CD6 (CD6 molecule)
- CD69 (CD69 molecule)
- CD80 (CD80 molecule)
- CD86 (CD86 molecule)
- CDR2 (cerebellar degeneration related protein 2)
- CEACAM5 (CEA cell adhesion molecule 5)
- CFP (complement factor properdin)
- CIC (capicua transcriptional repressor)
- COIL (coilin)
- CRP (C-reactive protein)
- CSF3R (colony stimulating factor 3 receptor)
- CTAGE1 (cutaneous T cell lymphoma-associated antigen 1)
- CTLA4 (cytotoxic T-lymphocyte associated protein 4)
- CXCL10 (C-X-C motif chemokine ligand 10)
- CXCL2 (C-X-C motif chemokine ligand 2)
- CXCL9 (C-X-C motif chemokine ligand 9)
- DBP (D-box binding PAR bZIP transcription factor)
- DENND2B (DENN domain containing 2B)
- DMBT1 (deleted in malignant brain tumors 1)
- DR1 (down-regulator of transcription 1)
- EGF (epidermal growth factor)
- EGFR (epidermal growth factor receptor)
- EPCAM (epithelial cell adhesion molecule)
- FADD (Fas associated via death domain)
- FAS (Fas cell surface death receptor)
- FOXP3 (forkhead box P3)
- GAL (galanin and GMAP prepropeptide)
- GALE (UDP-galactose-4-epimerase)
- GAN (gigaxonin)
- GDA (guanine deaminase)
- GML (glycosylphosphatidylinositol anchored molecule like)
- GPT (glutamic--pyruvic transaminase)
- HDAC1 (histone deacetylase 1)
- HLA-B (major histocompatibility complex, class I, B)
- HLA-DMA (major histocompatibility complex, class II, DM alpha)
- HLA-DMB (major histocompatibility complex, class II, DM beta)
- HLA-DQB1 (major histocompatibility complex, class II, DQ beta 1)
- HLA-DRA (major histocompatibility complex, class II, DR alpha)
- HLA-DRB1 (major histocompatibility complex, class II, DR beta 1)
- HMGB1 (high mobility group box 1)
- HP (haptoglobin)
- ICAM1 (intercellular adhesion molecule 1)
- IL10 (interleukin 10)
- IL15 (interleukin 15)
- IL17C (interleukin 17C)
- IL18 (interleukin 18)
- IL2 (interleukin 2)
- IL6 (interleukin 6)
- ITCH (itchy E3 ubiquitin protein ligase)
- IVD (isovaleryl-CoA dehydrogenase)
- IVL (involucrin)
- KIT (KIT proto-oncogene, receptor tyrosine kinase)
- KLRD1 (killer cell lectin like receptor D1)
- KY (kyphoscoliosis peptidase)
- LBP (lipopolysaccharide binding protein)
- LCK (LCK proto-oncogene, Src family tyrosine kinase)
- LTA (lymphotoxin alpha)
- MAK (male germ cell associated kinase)
- MAL (mal, T cell differentiation protein (MAL blood group))
- MARCO (macrophage receptor with collagenous structure)
- MIF (macrophage migration inhibitory factor)
- MIP (major intrinsic protein of lens fiber)
- MTOR (mechanistic target of rapamycin kinase)
- MUSK (muscle associated receptor tyrosine kinase)
- MYD88 (MYD88 innate immune signal transduction adaptor)
- NMS (neuromedin S)
- NOS2 (nitric oxide synthase 2)
- NPS (neuropeptide S)
- NTS (neurotensin)
- PIP (prolactin induced protein)
- POLE (DNA polymerase epsilon, catalytic subunit)
- POMC (proopiomelanocortin)
- POR (cytochrome p450 oxidoreductase)
- PTGS2 (prostaglandin-endoperoxide synthase 2)
- PTS (6-pyruvoyltetrahydropterin synthase)
- REN (renin)
- RHO (rhodopsin)
- SAG (S-antigen visual arrestin)
- SCAP (SREBF chaperone)
- SCIN (scinderin)
- SDC1 (syndecan 1)
- SELENOK (selenoprotein K)
- SELENOM (selenoprotein M)
- SELENOO (selenoprotein O)
- SELL (selectin L)
- SELP (selectin P)
- SLA (Src like adaptor)
- SMPD1 (sphingomyelin phosphodiesterase 1)
- SPR (sepiapterin reductase)
- SRC (SRC proto-oncogene, non-receptor tyrosine kinase)
- STAM (signal transducing adaptor molecule)
- STAT1 (signal transducer and activator of transcription 1)
- STAT3 (signal transducer and activator of transcription 3)
- STS (steroid sulfatase)
- TANK (TRAF family member associated NFKB activator)
- TGFB1 (transforming growth factor beta 1)
- TLR1 (toll like receptor 1)
- TLR2 (toll like receptor 2)
- TLR4 (toll like receptor 4)
- TNF (tumor necrosis factor)
- TOX (thymocyte selection associated high mobility group box)
- TST (thiosulfate sulfurtransferase)
- TTPA (alpha tocopherol transfer protein)
- TYR (tyrosinase)
